# PD135387

Organism: Homo sapiens
Source: Probes & Drugs

Targets (4):
- CTSL (cathepsin L): covalent
- CTSS (cathepsin S): covalent
- CTSK (cathepsin K): covalent
- CTSB (cathepsin B): covalent
